# short insular gyri, right

Organism: Homo sapiens
Source: Harmonizome dataset Allen Brain Atlas Adult Human Brain Tissue Gene Expression Profiles
Set type: tissue
Association: gene-tissue associations by differential expression of gene across tissues
Measurement: gene expression by microarray

High expression (389):
GSG1, GYPE, LYPD8, CFAP157, DSCR4, GYPB, LYZL4, KRT1, CCN4, TWIST2, LAIR2, FREM3, GRIN3A, ARHGAP33, SFTA1P, UCMA, CCNB2, GNB4, OLFML2B, C12orf42, ADM5, RRP7BP, C1QL4, TWIST1, OSR1,
ARHGEF28, P2RX5, TRAPPC9, SLA, NLE1, ARPC2, TNNT1, CFD, ZNF575, ASXL3, SHANK1, MIF, ISLR2, ARL10, SH2D1B, VPS37C, DMAC2, KCNK13, SLC4A1, NOL4, LINC01140, SPATA33, KREMEN2, COQ7, CD52,
MAPK11, XKR4, EXD1, SEC61G, RGR, TRIM6, RTF1, BORCS8-MEF2B, LRFN2, DCSTAMP, NTNG2, WIPI2, ACOT2, PID1, PLAC9, TMEM132A, DUSP13B, FLJ20712, KCNG1, NKD2, ANXA1, NMT1, TPM3, MYO16, VPS37B,
GRAMD4, KLF8, LRP1B, EMID1, PGA3, NOP10, CLDN20, LCMT1, LOC339352, GJD4, POLE4, SPATC1L, GPRIN1, CDH13, OTUB2, NPHS1, SPPL3, ACOX3, PHF13, SPMIP8, TXN, FAM110C, GGCX, DRD4, UTS2B,
ALPL, GLDC, SCARA5, ZNF436, STYK1, NOL4L, LASP1, PCDH20, PGAM5, SPINK9, RILPL2, DUX4L15, RTP1, CYP26A1, LSP1, TNFRSF11A, MCHR1, TMEM53, TPX2, LINC00470, MMAA, HBQ1, RAPH1, SEMA4F, RIPOR1,
SRR, SRRD, PET100, DYRK2, RBM24, DNAJC2, CRYGN, DRC5, TEX47, C2CD4C, NUDT14, MEIOB, PSMA6, DKK2, AGBL1, DLEU7, LAGE3, ADRA1B, NAT14, H4C13, ZNRF1, EEIG2, NHLRC1, WNT7A, FARP1,
PHPT1, SERTM1, ACOT8, CENPW, HRK, NIP7, NPM3, NBAS, NPPA, MON1A, NR1H3, MT3, TSPAN16, TSFM, CEP15, OSTN, AKR1E2, ZNF215, C1QL3, DIO2, AP3S1, CABYR, SLN, RGP1, CDH10,
SHANK2, SPATA31C1, KLK5, ASCL2, MRPL28, HABP2, TUBB2A, SVOP, RS1, KRT17P5, SPMIP2, C12orf43, SYT17, TMEM52, DIO3, SIRPB1, PNMT, GABRA3, EXOC3-AS1, BTBD9, SOX5, CX3CL1, HMGA1, AMDHD2, STIM1,
LPA, PRKCD, TAF7L, CDRT15P3, SDK1, NIT2, CLPSL2, ADGRB1, CALM3, SFRP5, TCERG1L, HHIPL1, LOC644662, SATB2-AS1, LRFN3, ABCG5, NTSR1, NEURL1B, FETUB, PCDH1, SLC25A14, EPN1, DMRT3, CREB3L1, NEK2,
TAMM41, SLC39A12, TIMM13, CEP170B, RBPMS2, EPHA10, BORCS7, LARP4B, PPEF1, CCN2, WDR86-AS1, SKAP2, CHID1, IQGAP3, PRTN3, LCN1, B4GALT5, TATDN2, EPHA5, H4C12, GDPGP1, GGCT, B4GALT2, MTFMT, PJA1,
C16orf95, FAM124B, RMI2, UBE2S, DHDH, RSPH9, TRMT10C, FBXW9, METTL6, COL20A1, SLC16A2, FZD8, PNCK, KIF21B, GRIK3, DTL, NECTIN3, DNAH5, CHEK2P2, SAP130, NHP2, ANTKMT, COL23A1, GGN, NYAP1,
TNNT3, NOP16, BCKDK, CNTN3, TSPOAP1, SNUPN, NAA11, MMD2, QTGAL, BTBD1, EXOSC4, SEC14L2, HGF, HTR1A, NAF1, PCDH19, IFT25, RABIF, UBQLNL, TMED9, LINC00622, LOC100288911, TMEM108, PLPBP, LGALS2,
TMEM233, HRH1, DDT, HMGCR, SPRN, NWD2, ADRA2A, GGA3, ATP6V1C1, CBLN2, RTL3, DEFA5, ATP9A, VDR, SLC39A3, USP46-DT, COL5A3, KCNT2, DES, CORO1A, OTUD5, MMP16, AP3M2, ZNF48, CDC6,
ANKRD2, CYP1B1, ZNF469, PTGS2, XYLT1, TNIP3, MSANTD1, MYCNOS, STUM, SYT13, MEDAG, NANOS3, KRT14, CHST1, CCL28, RXRA, TRIB2, VPS26B, LAMTOR2, MMP17, ATOH7, ADAMTS3, IFT22, CDK1, TSPAN14,
MSX1, CHMP1A, TNNI3, CCDC158, GLT1D1, PTGER3, OVOL2, TMEM215, RASA4CP, NDUFC2, MRPL3, DCDC2, MIR663AHG, NBL1, B3GNT4, JAZF1, PACS1, GID4, MERTK, CD5, XTBD1, ANGPTL6, NDUFAF1, FAM151B, KRT86,
RHEBL1, LOC730101, TMEM244, PCDHAC2, TMEM150C, SYT7, HDIP1, ITGA11, CCBE1, KCNH5, OR1N2, DNAL4, MNT, GALNT1

Low expression (701):
RELT, TAS2R20, PANX3, CLN5, LOC729839, ATOSA, ZNF430, EPCIP-AS1, STGC3, ZCCHC4, TTC7A, FAM120B, LINC00115, MLH3, TDH, MTFR1, TBC1D3P5, IP6K3, ZNF491, UBAP1, CYB5R4, MIMS2, CNNM3, LRPPRC, CCDC61,
RHNO1, XKR8, CARINH, LRIG2, NAT8B, ABRAXAS1, FIRRM, IFT56, DDX11, HOMEZ, DND1P1, SYCE2, OR2M2, NBR1, MOB3C, FKTN, TEKT4P2, SYVN1, CDK5RAP2, DCDC2B, CASC3, USP54, TMPRSS2, NADSYN1, STKLD1,
WFDC21P, NFYC-AS1, DHRS4L1, LINC01061, ALG12, ZC3H12A, AURKA, OR5K3, NEK8, KIAA1143, CCNE2, NBPF1, ETFBKMT, ZNF333, XPO4, ZNF655, APIP, ZNF708, DNAAF5, PCSK7, FAN1, ZNF765, FAM178B, NEK1, HRCT1,
ARIH2, SNRNP48, ZNF20, LOC100129104, ZBTB1, SLC22A1, EQTN, IQCF2, CD82, HHIP-AS1, TMCO1, RCL1, ACADSB, SINHCAF, HBP1, RRP1B, ITGB2, HERC2P4, AQP6, POLR2M, HCG27, AFMID, DICER1, ATP10B, OR8S1,
TRAFD1, ARL6IP6, DHX40, PPP4R1, DDX3X, TNKS, LRR1, ARID4B, DNAJC22, MAK16, HERC2P2, BORA, AK2, MYOT, DUS1L, PPP6R3, VEZF1, EFS, TMEM69, KRTAP5-8, CFAP53, SOCS4, AQR, PLEKHG4, CLIP4,
ZNF496, ALKBH1, CRNN, REEP3, DLK1, FAM107B, EEF2K, ARHGEF1, MINPP1, CHD1L, SMARCD2, DNAJB7, ZNF367, RPS6KB2, LOC401131, PCDHGB1, LMAN1, ZNF676, GBA3, RBPJ, MAP1LC3C, TTC32, SAV1, MGA, CAPN8,
SLC4A5, ACSL1, RIC8B, MDM4, CHI3L2, NCAPH, SLC43A3, SPNS2, HLA-DOB, ZNF404, MAP7, EIF4G2, VPS54, RSU1, TTTY3B, PCDHGB6, KLRA1P, ZNF224, DST, ZNF561, ZNF160, CHIA, RAPGEF6, ZNF823, SON,
CCDC15, NHEJ1, CTDSP1, EIF2D, PAN2, GNRH1, ZNF451, ZNF799, SPRTN, JCHAIN, CARF, CEP44, PADI4, PTPDC1, MYF6, SLC71A2, ANKRD13A, ZKSCAN8, PROM2, MTUS1, POTEI, TARS3, SMA4, GSTA5, GPR15,
METTL3, DCAF8L2, R3HDML, SERPINA1, GPBP1L1, DENND5A, MICAL2, LINC00602, SLC10A2, ZNF582, TMEM139, DENND2D, SPRR1B, ZNF595, ADAMDEC1, KIF11, ITPRIP, ZBTB33, SAMD10, STAMBP, OR52R1, MUL1, TDRD3, IL10RB, TAS2R19,
SLC46A3, CXorf38, LOC401357, MBD6, GABPA, TMEM41B, DENND4B, CERS2, NUP160, EEF1A1P12, BAZ2B, ABHD12, LOC100130700, GOLGA8O, CILK1, HFM1, IRF2BP2, SLC16A6P1, NUP210, ZNF644, NBEAL2, ZNF664, CST7, GSTCD, MINDY3,
MIRLET7BHG, NKX2-2, PKN2, CCDC9B, ACSS2, EMC2, GSTA2, INTS2, HIBADH, FADD, KCNJ13, PDCD4, JPX, TRMT61B, DIABLO, DNAH10, ZNF181, FSD2, CLEC4M, PLPP6, NPAT, ST13, CCDC66, SLC6A10P, ITGB3BP,
PRMT3, LDLRAP1, SEPTIN4, ITGAV, TRIM72, SERHL, LRBA, CDKN2A, UVSSA, ZNF137P, POGLUT1, FAM114A1, FRAT2, LOC730110, FMO4, THAP10, PROKR1, GORASP1, TAS2R50, PIGN, NCR3, CCDC138, KCTD3, TYMS, TAL1,
CELA3A, TXNIP, NME8, GGT3P, VWA8, GJA9, TSEN54, RIPK3, ZNF397, ZNF383, PIK3IP1, MYO1H, TFG, LOC646890, STRN, MON2, UPB1, OR5A1, DAZAP2, CCDC7, LOC644135, PCGF2, CORO1B, MC1R, SYPL1,
FNTA, SCAF11, HSD17B12, OSBPL9, CRYAB, KTN1, CEP85, ITGB1, SOCS6, CLMN, EFNA1, TMEM80, ZNF791, JAK1, SPANXB1, CYP3A43, CASP3, TMEM273, ACYP2, PTF1A, ELMOD2, GUSBP1, SELENOP, DYNLT5, METTL4,
MTMR7, ADH1C, MAP4K1, ZNF85, MYOG, DMXL1, NEB, ZNF107, FLYWCH2, BAG5, ATP11A, MID2, CPS1, PAIP2B, PRSS30P, TXLNG, SPANXN5, TAF2, CLIC6, FLNB, TRIM64EP, USP45, MYL4, FOXN2, ONECUT3,
OR2B2, ZNF100, DCLRE1C, PPFIA1, CATSPERE, CHD2, TFAMP1, PTX3, TRIM62, CLGN, SYNE3, WASHC4, LOC100130093, CWF19L2, VMP1, KRTAP4-12, OR2C1, PXDNL, TAPBPL, SUZ12, ARFGAP2, ANGPTL2, PYROXD2, PHLDB1, C1QTNF1,
C4orf33, PIM3, TNMD, WEE2-AS1, CTNNA3, PMFBP1, MTAP, PHF5A, PCOLCE, IP6K2, TPRKB, SYT2, RRN3P2, PBRM1, OR4K2, KRTAP9-8, HAPLN2, RNF114, ZNF225, NBPF3, ZNF443, NPAS4, GFOD3P, GPER1, STAT3,
SLC35A5, AMBP, SLC13A3, TMEM79, POC1B, STAG1, HNRNPA1P35, TMEM174, ZNHIT6, DENND4C, CCDC81, ZBED3, PLCD4, FCGR2B, IPO4, DEPTOR, SLC25A13, LOC283588, WWP1, SLC35G4, RNF185, NEK9, TMED7, RASSF2, CFL2,
EPB41, FATE1, ZNF652, WDR5B, METTL17, SHLD2, C1orf210, DND1, ZNF714, SOS2, BMS1P1, KLHL21, RASSF4, ZNF117, CCL18, ABCA6, CHST4, LOC643441, SNAPC3, AKNA, TRIM16L, ATP5F1C, EPM2A, ZNF34, TUBD1,
NAT1, LEAP2, ZNF146, CRIPTO3, ABHD17B, CSNK1A1, MAP4K5, HLA-DQA2, SERPINB6, SGK1, PROP1, SEC24C, NCBP3, DIP2B, CNBP, SLC14A2, TPRX1, LOC440181, SUN2, CYP20A1, TET1, LOC284009, TMEM31, PCBP2, NIBAN3,
SPAG9, PODNL1, HUS1, SNHG17, ACTL8, HMGCS2, HPS5, UBA6, RNF130, UBE2F, SBSN, UTP20, KRTAP5-9, ARHGAP19, PI15, PRR4, ODAPH, HSPBAP1, KLK3, LOC100131564, ZNF273, OTUD7B, TIGD6, AGO3, ASB8,
PCDHGC4, TMC7, HNRNPA1L2, COQ10B, SLC10A7, TRAK2, GGT8P, KIF20A, OR4A15, SSR1, MCM7, CAVIN4, OR5M9, CSNK1A1P1, CHD1, CEP85L, GPX2, TRIM39, SOD2, SLC38A2, OSBPL11, ADAMTSL4-AS1, CAPS, USP16, LINC02381,
SDR39U1, SLAIN1, FAM91A1, ZNF283, NFKBIZ, LOC100134173, SENP7, HLTF, XPNPEP3, MTM1, STXBP3, CDH26, TTTY13, RHBDL3, AS3MT, SMARCC1, DMTF1, RBL2, VAMP4, LOC643085, FAT2, ADARB2, SMAD5, PLOD1, EBF4,
ZBTB7B, XIRP1, LOC493754, ZNF562, DOHH, DBF4B, SLC5A6, TRIM47, ABCD3, THOC6, LPXN, ZNF732, ATL3, WASF2, KIAA1958, SLC16A6, TMEM165, WDPCP, SRSF6, CLDN16, NGFR, ZNF300, ROPN1B, MYO1D, SOX7,
ARHGEF15, DNHD1, ANP32BP1, TAP2, TNS2, RPGR, SYNGR2, EFCAB14, AIDA, CCDC89, OMA1, PGGT1B, GOLGA8J, SLC10A5, SFRP4, PYROXD1, KCNQ1DN, TYMSOS, TNK1, SNIP1, C11orf52, BHLHE41, PCMTD1, THSD4, PKD2L2,
ACAP2, LRIT2, CHRNA5, RNF138, LETM2, SMIM20, DUSP16, PLK4, POC5, AFF1, SAFB2, OR8B12, SFN, PLAT, INTS8, DUT, ZFYVE16, TAX1BP3, SLIRP-OT1, MKLN1, DDO, MED23, SNAPC1, LOC100128288, PRIMPOL,
C18orf54, SLC7A7, EHMT1, PROX1, ZNF606, PNPLA5, TSSK3, SLC39A13, TTK, YBEY, HSD17B7P2, BLTP3A, FER1L5, MVP, MDM2, TMEM87A, FBXL6, WDR20, PXN, ASB12, SNHG14, DACT2, NFKB2, FLJ38576, CICP22,
TANC1, PPTC7, ZNF705D, ELOVL7, FCRL5, HSPB6, ZIC1, C9orf43, CDR2L, HOXB3, AP5M1, ZBTB49, ZNF705A, LENG8, TRABD2B, NUP205, CTTN, TLN1, PPP1CC, RCC2, PIPOX, SNHG5, OR10A5, CCDC17, SMIM10,
TRMO
